Virus-Host PPI P-HIPSTer 2020
Organism: Homo sapiens
Source: Enrichr
Each entry lists human proteins that interact, or are predicted to interact, with a virus or viral protein.

YWHAG, YWHAE, YWHAB, YWHAQ, SFN, YWHAZ, YWHAH (Human betaherpesvirus 5 envelope glycoprotein UL132 (gene: UL132))
YWHAG, YWHAE, YWHAB, YWHAQ, SFN, YWHAZ, YWHAH (Human betaherpesvirus 5 protein UL49 (gene: UL49))
YWHAG, YWHAE, YWHAB, YWHAQ, SFN, YWHAZ, YWHAH (Human betaherpesvirus 5 tegument protein pp150 (gene: UL32))
YWHAG, YWHAE, YWHAB, YWHAQ, SFN, YWHAZ, YWHAH (Human betaherpesvirus 5 capsid triplex subunit 1 (gene: UL46))
YWHAG, YWHAE, YWHAB, YWHAQ, SFN, YWHAZ, YWHAH (Human betaherpesvirus 5 DNA packaging protein UL32 (gene: UL52))
YWHAG, YWHAE, YWHAB, YWHAQ, SFN, YWHAZ, YWHAH (Human betaherpesvirus 5 tegument protein UL51 (gene: UL71))
YWHAG, YWHAE, YWHAB, YWHAQ, SFN, YWHAZ, YWHAH (Human betaherpesvirus 5 envelope glycoprotein UL130 (gene: UL130))
YWHAG, YWHAE, YWHAB, YWHAQ, SFN, YWHAZ, YWHAH (Human betaherpesvirus 5 protein UL84 (gene: UL84))
YWHAG, YWHAE, YWHAB, YWHAQ, SFN, YWHAZ, YWHAH (Human betaherpesvirus 5 protein RL1 (gene: RL1))
APP, SRC, BAG3, STAT3, CTNNB1, GRB2, ESR1 (Human betaherpesvirus 5 membrane protein US19 (gene: US19))
YWHAG, YWHAE, YWHAB, YWHAQ, SFN, YWHAZ, YWHAH (Human betaherpesvirus 5 protein US34A (gene: US34A))
YWHAG, YWHAE, YWHAB, YWHAQ, SFN, YWHAZ, YWHAH (Human betaherpesvirus 5 DNA packaging tegument protein UL17 (gene: UL93))
RB1, RBL1, RBL2, CDK2, GRB2, ESR1 (Human betaherpesvirus 6 U14 (gene: U14))
YWHAG, YWHAE, YWHAB, YWHAQ, SFN, YWHAZ, YWHAH (Human betaherpesvirus 6 U100, glycoprotein gp82/105 (gene: U100))
YWHAG, YWHAE, YWHAB, YWHAQ, SFN, YWHAZ, YWHAH (Human betaherpesvirus 6 U2 (gene: U2))
YWHAG, YWHAE, YWHAB, YWHAQ, SFN, YWHAZ, YWHAH (Human betaherpesvirus 6 U47, glycoprotein (gene: U47))
YWHAG, YWHAE, YWHAB, YWHAQ, SFN, YWHAZ, YWHAH (Human betaherpesvirus 6 U10 (gene: U10))
YWHAG, YWHAE, YWHAB, YWHAQ, SFN, YWHAZ, YWHAH (Human betaherpesvirus 6 U87 (gene: U87))
YWHAG, YWHAE, YWHAB, YWHAQ, SFN, YWHAZ, YWHAH (Human betaherpesvirus 6 U22, glycoprotein (gene: U22))
PCNA, UBC, CTNNB1, UBD, ATM, GRB2 (Human betaherpesvirus 6 U27, pp41, transactivator, pol processivity factor (gene: U27))
YWHAG, YWHAE, YWHAB, YWHAQ, SFN, YWHAZ, YWHAH (Human betaherpesvirus 6 DR3 (gene: DR3))
YWHAG, YWHAE, YWHAB, YWHAQ, SFN, YWHAZ, YWHAH (Human betaherpesvirus 6 DR4 (gene: DR4))
YWHAG, YWHAE, YWHAB, YWHAQ, SFN, YWHAZ, YWHAH (Human betaherpesvirus 6 DR2 (gene: DR2))
YWHAG, YWHAE, YWHAB, YWHAQ, SFN, YWHAZ, YWHAH (Human betaherpesvirus 6 U80, putative replication protein (gene: U80))
YWHAG, YWHAE, YWHAB, YWHAQ, SFN, YWHAZ, YWHAH (Human betaherpesvirus 6 U57, major capsid protein (gene: U57))
YWHAG, YWHAE, YWHAB, YWHAQ, SFN, YWHAZ, YWHAH (Human betaherpesvirus 6 U59 (gene: U59))
YWHAG, YWHAE, YWHAB, YWHAQ, SFN, YWHAZ, YWHAH (Human betaherpesvirus 6 DR8 (gene: DR8))
YWHAG, YWHAE, YWHAB, YWHAQ, SFN, YWHAZ, YWHAH (Human betaherpesvirus 6A capsid scaffold protein (gene: U53.5))
YWHAG, YWHAE, YWHAB, YWHAQ, SFN, YWHAZ, YWHAH (Human betaherpesvirus 6A protein UL112 (gene: U79))
YWHAG, YWHAE, YWHAB, YWHAQ, SFN, YWHAZ, YWHAH (Human betaherpesvirus 6A envelope glycoprotein O (gene: U47))
YWHAG, YWHAE, STAT1, YWHAB, STAT3, ARRB2, GRB2, YWHAZ (Human betaherpesvirus 6A DNA packaging terminase subunit 1 (gene: U60))
YWHAG, YWHAE, YWHAB, YWHAQ, SFN, YWHAZ, YWHAH (Human betaherpesvirus 6A protein UL31 (gene: U10))
RB1, RBL1, RBL2, CDK2, GRB2, ESR1 (Human betaherpesvirus 6A tegument protein UL35 (gene: U14))
PCNA, UBC, CTNNB1, ATM, GRB2 (Human betaherpesvirus 6A DNA polymerase processivity subunit (gene: U27))
YWHAG, YWHAE, YWHAB, YWHAQ, SFN, YWHAZ, YWHAH (Human betaherpesvirus 6A tegument protein UL88 (gene: U59))
YWHAG, YWHAE, YWHAB, YWHAQ, SFN, YWHAZ, YWHAH (Human betaherpesvirus 6A membrane protein U22 (gene: U22))
YWHAG, YWHAE, YWHAB, YWHAQ, SFN, YWHAZ, YWHAH (Human betaherpesvirus 6A tegument protein UL23 (gene: U2))
YWHAG, YWHAE, YWHAB, YWHAQ, SFN, YWHAZ, YWHAH (Human betaherpesvirus 6A major capsid protein (gene: U57))
YWHAG, YWHAE, YWHAB, YWHAQ, SFN, YWHAZ, YWHAH (Human betaherpesvirus 6A envelope glycoprotein Q (gene: U100))
YWHAG, YWHAE, YWHAB, YWHAQ, SFN, YWHAZ, YWHAH (Human betaherpesvirus 6A regulatory protein IE2 (gene: U86))
